# CD8 naive, blood pelvis

Organism: Homo sapiens
Source: Human Reference Atlas ASCT+B tables
Organ: blood pelvis

Gene markers (4):
AQP3, CD3D, IL7R, TRAC

Protein markers (5):
CCR7+, CD3+, CD4-, CD45RA+, CD8-

Located in: Blood
